Organism: Mus musculus
Source: miEAA, NPInter mature

microRNAs (3):
- mmu-miR-423-3p
- mmu-miR-542-3p
- mmu-miR-6370

microRNA set: NONMMUG005201
